GO term: negative regulation of Rho guanyl-nucleotide exchange factor activity
Species: Danio rerio
Database: Gene Ontology annotations
Description: Any process that stops, prevents or reduces the frequency, rate or extent of Rho guanyl-nucleotide exchange factor activity.
Identifier: GO:2001107
Synonyms: negative regulation of Rho guanine nucleotide exchange factor; negative regulation of RhoGEF
Parent terms: is a negative regulation of guanyl-nucleotide exchange factor activity
Aspect: biological process
Evidence codes: ISS sequence or structural similarity

Genes annotated directly (1):
- ripor2 (RHO family interacting cell polarization regulator 2): involved in, ISS
